GO term: fibroblast growth factor receptor activity
Species: Canis lupus familiaris
Database: Gene Ontology annotations
Description: Combining with a fibroblast growth factor receptor ligand and transmitting the signal across the plasma membrane to initiate a change in cell activity.
Identifier: GO:0005007
Synonyms: FGF receptor activity; FGF-activated receptor activity; FGFR; fibroblast growth factor-activated receptor activity
Parent terms: is a transmembrane receptor protein tyrosine kinase activity
Aspect: molecular function
Evidence codes: IBA biological aspect of ancestor; IEA electronic annotation

Genes annotated directly (1):
- FGFRL1 (fibroblast growth factor receptor like 1): enables, IBA; IEA

Genes annotated directly: enables, IEA (4):
- FGFR3 (fibroblast growth factor receptor 3)
- FGFR1 (fibroblast growth factor receptor 1)
- FGFR4 (fibroblast growth factor receptor 4)
- FGFR2 (fibroblast growth factor receptor 2)
